Disease: trichorhinophalangeal syndrome type III
Species: Mus musculus
Database: Alliance of Genome Resources disease annotations
Description: A syndrome that is characterized by sparse hair, beaked nose, long upper lip, and severe metacarpophalangeal shortening and has material basis in heterozygous mutation in the TRPS1 gene on chromosome 8q23.
Identifier: DOID:0080376
Synonyms: Sugio-Kajii syndrome; trichorhinophalangeal syndrome type 3; TRPS3
Parent terms: is a autosomal dominant disease; is a hair disease; is a Congenital Foot Deformities; is a Facies; is a Congenital Hand Deformities; is a Trichorhinophalangeal Syndrome
Evidence codes: IEA electronic annotation

Associated genes (1):
- Trps1 (transcriptional repressor GATA binding 1): implicated via orthology, IEA based on TRPS1 (Hsa)
